# estriol

Organism: Homo sapiens
Source: Probes & Drugs

Targets (15):
- PTGS1 (prostaglandin-endoperoxide synthase 1): biochemical pActivity 4.92
- AR (androgen receptor): biochemical pActivity 5.48
- SLC6A3 (solute carrier family 6 member 3): biochemical pActivity 4.54
- SERPINA6 (serpin family A member 6): biochemical pActivity 5.0
- PGR (progesterone receptor): biochemical pActivity 5.48
- SNCA (synuclein alpha): biochemical pActivity 4.7
- ESR1 (estrogen receptor 1): agonist; biochemical pActivity 8.67; cellular pActivity 8.77
- ESR2 (estrogen receptor 2): agonist; biochemical pActivity 8.4; cellular pActivity 9.9
- SLCO1A1: cellular pActivity 5.01
- SHBG (sex hormone binding globulin): activator; biochemical pActivity 6.63
- ALOX15 (arachidonate 15-lipoxygenase): biochemical pActivity 5.06
- SLC6A4 (solute carrier family 6 member 4): cellular pActivity 5.12
- NR3C1 (nuclear receptor subfamily 3 group C member 1): cellular pActivity 4.58
- OR51E2 (olfactory receptor family 51 subfamily E member 2): cellular pActivity 4.28
- CYP51A1 (cytochrome P450 family 51 subfamily A member 1): biochemical pActivity 4.0
